ITK (IL2 inducible T cell kinase)
Homo sapiens, KEA3, STRING library

Content: functional partners from STRING

Associated proteins (1373):
A1BG-AS1, ABI1, ABI2, ABI3, ACAP1, ACKR2, ACTB, ACTN1, ACTR2, ADAM19, ADGRE3, ADGRL4, ADI1, AFAP1, AFG1L, AFG2A, AGRN, AGXT, AHI1, AIF1, AKNA, AKT1, ALB, ALG1, ALG11,
ALG1L1P, ALG1L2, ALG2, ALK, ALOX5, AMH, ANKHD1, ANKLE1, ANKRD17, ANKRD28, ANKRD44, ANKRD54, ANXA5, AP3B1, APBB1IP, APC, APC2, ARF1, ARF3, ARF4, ARF5, ARF6, ARHGAP15, ARHGAP45, ARHGAP9,
ARHGEF1, ARHGEF28, ARL1, ARL10, ARL11, ARL13B, ARL14, ARL15, ARL16, ARL17A, ARL17B, ARL3, ARL4A, ARL4C, ARL4D, ARL5A, ARL5B, ARL5C, ARL6, ARL8A, ARL8B, ARL9, ARPC1A, ARPC5L, ARRDC5,
ATAD2B, ATM, ATP10B, ATP7A, ATP7B, ATXN2, ATXN2L, AVPR2, AXIN1, AXIN2, AZI2, B2M, B4GALT5, BATF, BAZ1B, BAZ2B, BCL10, BCL11A, BCL11B, BCL2L1, BCL2L14, BCL3, BCL6, BCR, BDNF,
BIRC3, BIRC6, BLK, BLNK, BMP10, BMP15, BMP2, BMP3, BMP4, BMP5, BMP6, BMP7, BMP8A, BMP8B, BMPER, BMX, BPTF, BRAT1, BRD1, BRD2, BSG, BTK, BTLA, BTN3A1, BUB1B-PAK6,
CA4, CABIN1, CABP4, CARD11, CASK, CASKIN2, CASP1, CASP3, CASP8, CASP9, CASR, CAT, CBL, CBLB, CBLC, CCL19, CCL2, CCL24, CCL4, CCL5, CCNA2, CCR1, CCR2, CCR3, CCR4,
CCR5, CCR6, CCR7, CCR9, CCRL2, CD160, CD163, CD180, CD19, CD1D, CD2, CD22, CD226, CD24, CD244, CD247, CD27, CD274, CD276, CD28, CD38, CD3D, CD3E, CD3G, CD4,
CD40, CD40LG, CD44, CD48, CD5, CD52, CD53, CD6, CD69, CD7, CD70, CD72, CD74, CD79A, CD79B, CD80, CD84, CD86, CD8A, CD8B, CD96, CDC25A, CDC25B, CDC25C, CDC34,
CDC37, CDC42, CDC6, CDC73, CDK2, CDKN2A, CERK, CERS1, CFL1, CFL2, CFLAR, CHKA, CHKB, CIITA, CISH, CLEC7A, CLIC1, CLIC2, CLIC3, CLIC4, CLIC5, CLIC6, CLIP4, CMA1, CNKSR2,
CNN1, CORO1A, CPLANE2, CPZ, CR2, CRBN, CREB1, CREBBP, CRK, CRKL, CRP, CRTAM, CSF1R, CSF2, CSF2RB, CSF3, CSNK2B, CST7, CTLA4, CTNNB1, CTPS1, CTSW, CTTN, CUL5, CXCL10,
CXCL12, CXCL13, CXCL8, CXCL9, CXCR3, CXCR4, CXCR5, CXCR6, CYFIP2, CYREN, CYTH1, CYTH3, CYTH4, CYTIP, CYYR1, DAAM1, DAAM2, DAPP1, DBH, DBNL, DCLRE1C, DDT, DDX41, DEF6, DERA,
DERL1, DERL2, DERL3, DGKA, DGKE, DIABLO, DICER1, DIRAS1, DIRAS2, DIRAS3, DLG1, DLG2, DLG3, DLG4, DLG5, DLL1, DMC1, DNAJC27, DNAJC5B, DNAJC6, DNM2, DNMBP, DOCK10, DOCK2, DOCK8,
DOK1, DOK2, DOK3, DOK4, DOK5, DOK6, DOK7, DOLPP1, DPY19L1, DSTN, DUSP22, DUSP3, DUSP6, DUSP7, DUSP8, DVL1, DVL2, DVL3, DYNC1I2, EAPP, EBF1, EFCAB5, EFNA1, EFNA2, EFNA3,
EFNA4, EFNA5, EFNB1, EFNB2, EFNB3, EFS, EGF, EGFLAM, EGFR, EGR2, EGR3, ENAH, ENO1, ENO2, ENO3, ENO4, ENTPD1, EOMES, EP300, EPS15, EPS15L1, EPS8L1, ERAS, ERBB2, ERBB3,
ERBB4, ERLEC1, ESR1, ETNK1, ETNK2, ETS1, ETV6, EVI2A, EVPL, EYS, EZR, F2, FAM174C, FAM53B, FASLG, FBL, FCER1A, FCER1G, FCGR2A, FCGR2B, FCGR3A, FCMR, FES, FGFR1, FGR,
FHDC1, FKBP10, FKBP11, FKBP14, FKBP15, FKBP1A, FKBP1B, FKBP1C, FKBP2, FKBP3, FKBP4, FKBP5, FKBP6, FKBP7, FKBP8, FKBP9, FLNA, FLT3, FMN1, FMN2, FMNL1, FN1, FOS, FOXN1, FOXO1,
FOXO3, FOXP1, FOXP3, FRAT1, FRAT2, FRMPD2, FRS2, FRS3, FUS, FUT7, FYB1, FYN, G3BP1, GAB1, GABPB2, GABRB2, GABRG2, GAK, GAPDH, GAPDHS, GAS7, GATA1, GATA2, GATA3, GBA1,
GCM2, GDF1, GDF10, GDF11, GDF15, GDF2, GDF3, GDF5, GDF6, GDF7, GDF9, GEM, GFI1, GIMAP2, GIMAP5, GIMAP7, GIPC1, GKN1, GLTP, GNLY, GNMT, GOPC, GPN2, GPR132, GPR171,
GPR174, GPR18, GPR55, GPR65, GPT, GRAP, GRAP2, GRAPL, GRB10, GRB2, GRID2IP, GRIP1, GRIP2, GSK3B, GSTO1, GTF2I, GTSF1, GUCA1B, GUK1, GYPE, GYS1, GYS2, GZMA, GZMB, GZMH,
GZMK, GZMM, H3-7, HABP2, HACE1, HAUS3, HAVCR1, HAVCR2, HCK, HCLS1, HCST, HDAC3, HDAC5, HDX, HELZ2, HGS, HHEX, HIPK3, HLA-DQA1, HLA-DRA, HLA-DRB1, HLX, HNRNPK, HOXA9, HPGDS,
HRAS, HSF4, HSP90AA1, HSP90AB1, HSP90B1, HSPA5, HSPBP1, HSPG2, HUNK, IBTK, ICAM1, ICOS, ICOSLG, ID2, ID3, IFNG, IFNL3, IGBP1, IGDCC3, IGF1, IGF2, IGFLR1, IGHV3-11, IGHV3-15, IGHV3-43D,
IGHV4-38-2, IGLL1, IGLL5, IGSF10, IKBKG, IKZF1, IKZF2, IKZF3, IL10, IL10RA, IL12RB1, IL12RB2, IL13, IL15, IL15RA, IL16, IL17A, IL17F, IL18, IL18RAP, IL1B, IL2, IL21R, IL22, IL23R,
IL26, IL2RA, IL2RB, IL2RG, IL3, IL4, IL4R, IL5, IL6, IL7, IL7R, IL9, ILKAP, INF2, INHA, INHBA, INHBB, INHBC, INHBE, INPP4A, INPP5B, INPP5D, INPP5E, INPP5J, INPP5K,
INPPL1, INS, INS-IGF2, INSM2, IP6K1, IP6K2, IPMK, IRF1, IRF2, IRF2BP2, IRF2BPL, IRF4, IRS1, IRS2, IRS4, ITGA2, ITGA4, ITGAE, ITGAL, ITGAM, ITGAX, ITGB1, ITGB2, ITPKA, ITPKB,
ITPKC, ITSN1, ITSN2, JAK1, JAK2, JAK3, JAML, JARID2, JUN, JUNB, KCP, KDM6A, KDM6B, KDR, KHDRBS1, KHDRBS2, KIAA1614, KIF11, KIF16B, KIF1A, KIF1B, KIF1C, KIF20A, KIF20B, KIF2C,
KIF3A, KIN, KIR2DL3, KIRREL1, KIRREL2, KIRREL3, KIT, KITLG, KLF2, KLHL6, KLRB1, KLRC1, KLRD1, KLRG1, KLRK1, KNCN, KPNA2, KPTN, KRAS, LAG3, LAMP3, LAMTOR5, LAT, LAT2, LAX1,
LCK, LCP2, LDAH, LEF1, LEFTY1, LEFTY2, LGALS9, LIPA, LIPM, LLGL1, LMO2, LNX1, LNX2, LOC102724560, LONRF2, LPAR5, LRGUK, LRIT1, LRIT3, LRRC25, LRRTM1, LSM12, LTB, LY75, LY9,
LYN, LYST, MAF, MAGI3, MAGT1, MALT1, MAP1S, MAP2K1, MAP2K2, MAP2K4, MAP2K5, MAP2K7, MAP3K12, MAP3K13, MAP3K15, MAP3K2, MAP3K5, MAP3K6, MAP4K1, MAPK1, MAPK11, MAPK12, MAPK13, MAPK14, MAPK15,
MAPK3, MAPK4, MAPK6, MAPK7, MAPK8, MAPK9, MCF2, MCM4, MEFV, MELK, MET, MIB1, MIB2, MICA, MICB, MMD, MME, MNX1, MPDZ, MPP2, MPP3, MRAS, MRC1, MRI1, MRPL16,
MRPL44, MS4A1, MS4A2, MSI2, MSN, MSTN, MTOR, MYC, MYD88, MYG1, MYO1F, MYO1G, MYSM1, NAA10, NAIP, NAPB, NCAM1, NCF1, NCK1, NCK2, NCKAP1L, NCKAP5, NCR1, NCS1, NDUFAB1,
NELFCD, NEU2, NFAT5, NFATC1, NFATC2, NFATC3, NFIL3, NFKB1, NFKB2, NFKBIA, NFKBID, NFKBIE, NGF, NHERF1, NHERF2, NHERF4, NIM1K, NIPSNAP3B, NKRF, NLRC3, NME8, NODAL, NOTCH1, NPHS1, NPHS2,
NPM1, NR4A1, NRAS, NSUN6, NTF3, NTF4, NUGGC, NUMB, NUMBL, NUP98, OCRL, OGT, ORAI1, OS9, P2RX7, P2RY10, P2RY8, P4HB, PAG1, PAK1, PAK2, PAK3, PAK4, PAK5, PAPLN,
PAPOLA, PARD3, PARD3B, PARD6A, PARD6B, PARD6G, PARVG, PASK, PATJ, PAX5, PDCD1, PDCD1LG2, PDGFRB, PDLIM5, PDLIM7, PDP1, PDP2, PDPK1, PDZD11, PDZD2, PDZD7, PDZK1, PECAM1, PHLPP1, PHLPP2,
PI3, PI4KA, PI4KB, PIDD1, PIGA, PIK3CA, PIK3CB, PIK3CD, PIK3CG, PIK3R1, PIK3R2, PIK3R3, PIK3R5, PIKFYVE, PIM1, PIM2, PIM3, PIWIL1, PKLR, PKM, PLCB1, PLCB2, PLCB3, PLCB4, PLCD1,
PLCD3, PLCD4, PLCE1, PLCG1, PLCG2, PLCH1, PLCH2, PLCL1, PLCL2, PLCZ1, PLD1, PLD2, PLD3, PLD4, PLEK, PLEKHA2, PLXNA3, PLXND1, POU2AF1, PP2D1, PPARG, PPARGC1B, PPEF1, PPEF2, PPIA,
PPIL6, PPM1A, PPM1B, PPM1D, PPM1E, PPM1F, PPM1G, PPM1K, PPM1L, PPM1N, PPP1CA, PPP1CB, PPP1CC, PPP1R12C, PPP1R16B, PPP2CA, PPP2CB, PPP2R5A, PPP2R5B, PPP2R5C, PPP2R5D, PPP2R5E, PPP3CA, PPP3CB, PPP3CC,
PPP4C, PPP5C, PPP5D1P, PPP6C, PPRC1, PPT2, PPTC7, PRDM1, PRDM10, PREB, PRF1, PRKAA1, PRKAA2, PRKCB, PRKCH, PRKCQ, PRKDC, PRR11, PRR21, PRRT2, PSD4, PSORS1C2, PSTPIP1, PTCHD3, PTCRA,
PTEN, PTH1R, PTK2, PTK2B, PTPA, PTPN1, PTPN11, PTPN12, PTPN13, PTPN14, PTPN18, PTPN2, PTPN20, PTPN21, PTPN22, PTPN23, PTPN3, PTPN4, PTPN5, PTPN6, PTPN7, PTPN9, PTPRA, PTPRB, PTPRC,
PTPRCAP, PTPRD, PTPRE, PTPRF, PTPRG, PTPRH, PTPRJ, PTPRK, PTPRM, PTPRN, PTPRN2, PTPRO, PTPRQ, PTPRR, PTPRS, PTPRT, PTPRU, PTPRZ1, PTS, PTTG1, PTTG2, PVRIG, PXN, PYHIN1, PYM1,
QKI, RAB11A, RAB11B, RAB12, RAB14, RAB25, RAB27A, RAB2A, RAB2B, RAB34, RAB39A, RAB39B, RAB42, RAB44, RAB4A, RAB4B, RABGEF1, RABL2A, RABL2B, RAC1, RAC2, RAC3, RAD51, RAD51B, RAD51C,
RAD51D, RAF1, RAG1, RAG2, RALA, RALB, RALGDS, RAP1A, RAP1B, RAP2A, RAP2B, RAP2C, RAPGEF1, RAPH1, RASA1, RASD1, RASD2, RASGEF1B, RASGRF1, RASGRF2, RASGRP1, RASGRP3, RASGRP4, RASL10A, RASL10B,
RASL11A, RASL11B, RASL12, RASSF5, RBM12B, RDX, REL, REM1, REM2, REPS1, RERG, RERGL, RESP18, RET, RFTN1, RFXANK, RGL1, RGS1, RGS10, RGS11, RGS12, RGS13, RGS14, RGS16, RGS17,
RGS18, RGS19, RGS2, RGS20, RGS21, RGS3, RGS4, RGS5, RGS6, RGS7, RGS8, RGS9, RHBDL3, RHEB, RHEBL1, RHOA, RHOB, RHOBTB1, RHOBTB2, RHOBTB3, RHOC, RHOD, RHOF, RHOG, RHOH,
RHOJ, RHOQ, RHOT1, RHOT2, RHOU, RHOV, RICTOR, RIPK2, RIT1, RIT2, RND1, RND2, RND3, RNF25, RORA, RORC, RPE65, RPL10, RPL10L, RPS6KB1, RPTOR, RRAD, RRAS, RRAS2, RUBCNL,
RUFY1, RUNX3, S100A12, S100A9, S1PR1, SAMD5, SAMSN1, SASH1, SASH3, SDC1, SEC61B, SELL, SEMA4A, SEMA5A, SEMA5B, SEMA6A, SEMA6C, SEMA6D, SFN, SGK1, SGK2, SGK3, SH2B3, SH2D1A, SH2D1B,
SH2D2A, SH3BP2, SH3BP5, SH3PXD2A, SH3YL1, SHANK1, SHANK2, SHB, SHC1, SHC2, SHC3, SHC4, SIL1, SIRPG, SIT1, SKAP1, SKAP2, SKP1, SLAMF1, SLAMF6, SLAMF7, SLC11A1, SLC11A2, SLC18B1, SLC25A16,
SLC2A1, SLC60A1, SLC67A1, SLC6A7, SLIT1, SLIT2, SLIT3, SLU7, SMAD3, SMAD4, SMUG1, SNAPC3, SNX18, SNX20, SNX33, SNX9, SOCS1, SOCS2, SOCS3, SOCS4, SOCS6, SOS1, SOS2, SOX13, SPEN,
SPI1, SPIB, SPIC, SPN, SPOCK2, SPPL2A, SPRR2A, SRC, SRF, SSH2, STAC, STAP1, STAT1, STAT3, STAT4, STAT5A, STAT5B, STAT6, STIM1, STK11, STK40, STX11, STXBP2, SULT1E1, SYK,
SYNJ1, SYNJ2, SYNJ2BP, TAB1, TAF7, TAF7L, TAGAP, TAMALIN, TBC1D8B, TBCB, TBKBP1, TBR1, TBX21, TCF3, TCF7, TCHP, TCL1A, TEC, TESPA1, TFRC, TGFB1, TGFB2, TGFB3, TH, THAP1,
THAP3, THEMIS, THG1L, TIGIT, TIMD4, TJP1, TLR1, TLR10, TLR2, TLR3, TLR4, TLR5, TLR6, TLR7, TLR8, TLR9, TNF, TNFRSF11A, TNFRSF13C, TNFRSF18, TNFRSF1B, TNFRSF4, TNFRSF8, TNFRSF9, TNFSF10,
TNFSF11, TNFSF13B, TNFSF4, TNFSF8, TNS1, TNS2, TNS3, TOX, TOX2, TP53, TP53RK, TRAF1, TRAF2, TRAF3, TRAF3IP3, TRAF5, TRAF6, TRAF7, TRAP1, TRAT1, TRIB1, TRIB2, TRIB3, TRIM21, TRIM23,
TRIM5, TRIP6, TSKU, TSPOAP1, TSSK1B, TSSK2, TSSK3, TSSK4, TSSK6, TTC4, TXK, TYK2, UAP1, UAP1L1, UBASH3A, UBD, UBE2A, UBE2B, UBE2C, UBE2D1, UBE2D2, UBE2D3, UBE2D4, UBE2E1, UBE2E2,
UBE2E3, UBE2G1, UBE2I, UBE2J1, UBE2K, UBE2L3, UBE2L6, UBE2N, UBE2O, UBE2R2, UBE2S, UBE2T, UBE2U, UBE2W, UBE2Z, UBLCP1, UBQLN1, UBQLN4, UCHL1, UGP2, UNC13D, USH1C, USH2A, USP32, VASP,
VAV1, VAV2, VAV3, VCAM1, VEGFA, VOPP1, VPREB1, VPS35, WAS, WASF2, WASL, WDFY4, WDR13, WDR20, WDR64, WHRN, WIPF1, XCL1, XCL2, XCR1, XDH, XIAP, XRCC3, YES1, YWHAB,
YWHAE, YWHAG, YWHAH, YWHAQ, YWHAZ, ZAP70, ZBTB16, ZBTB32, ZBTB7B, ZC3H12D, ZCCHC9, ZFPM2, ZFYVE1, ZFYVE19, ZNF2, ZNF274, ZNF35, ZNF573, ZNF618, ZNF622, ZNF683, ZNF831, ZSWIM2
